Transcription factor: ZNF781 (zinc finger protein 781 (pseudogene))
Species: Homo sapiens
Database: ChEA3 tissue library, heart
Content: genes co-expressed with the factor in samples of this tissue

Co-expressed genes (300):
TTC33, MFSD8, TNNI3K, ZNF684, SYCP2, ZNF248, AGTR2, RICTOR, CEP83, LEKR1, H2BC21, RGS22, CHRM2, DAAM1, TENT5A, CRPPA, SLC16A14, ADRB2, TAS2R43, DNAI7, ZNF230, TAFA2, CD47, RPS2P45, KRABD2,
ZNF181, H3C6, CYP39A1, EFCAB13, SFXN5, TUBE1, TAS2R19, WDR74, ITCH, ATP8B4, H2BC8, IL1RAPL1, H4C15, TRAF6, METTL15, SCUBE2, CFAP418, IHO1, ZNF680, AHSP, BTBD8, TMEM170B, LNPEP, ZNF586, TAS2R13,
RP11-673D15.8, TMEM71, MORC3, STOX2, GDI2P2, H2AC17, LNX2, PPM1D, ZFYVE16, TMEM45B, CTD-2006C1.13, CD69, FAM81A, ESRRG, EIF1AX, ZNF570, ZNF324B, SNX13, RP11-475E11.9, SETP5, ZDHHC17, H3C8, C19orf48P, JAK2, ARIH2OS,
ZSCAN23, ZNF844, RP11-93O17.2, ZBTB10, SLC9B1, SETDB2, OXSM, MRPL50, ZNF599, DOP1A, GAS2, NTMT2, ZNF615, ZNF638, DENND1B, POLB, TAF1L, SYDE2, WDSUB1, PEX2, H3C10, CEP85L, KLF12, FAM221B, CLDND2,
CDKL1, ARL11, TRIM23, CPEB3, RP5-1092L12.2, H2AC25, PABIR3, IFIT5, PLAG1, CTD-2553L13.7, MTND5P12, RETN, AD000671.6, DPH6, RP11-467H10.1, FPGT, P2RY13, ARL14EP, LPXN, GUCY1A2, KRT20, SLC9C1, CCDC102B, H4C11, CTC-325H20.7,
LYSMD3, FAM135A, ZNF284, H2BC6, FCHO2, RAB33B, PTPN20CP, SCRT1, SUMO2P17, HES5, SEPTIN1, LINC03042, ENPEP, DPF3, RP11-484D2.3, PIBF1, PPARGC1A, C2CD4B, MUC17, GTF2F2P1, ZNF776, CCNB3, RP11-478C6.1, RP11-701H24.9, MYNN,
FBXL3, TBC1D23, MRPL55, IMMP1L, CTD-2554C21.1, ZBTB44, SLC26A3, FAM110B, PNPLA8, GRAMD4P3, RAPGEF2, CCDC90B, CTD-3105H18.14, ZNF559, GUCA2A, MTND2P5, CEACAM7, AC097721.1, RP4-569D19.5, ZNF44, PIK3CA, LPAR6, HMGN1P14, PCDHB13, CSKMT,
CHUK, MALRD1, MIA2, BIN2P2, CSRNP3, DBP, CRYBG3, HNRNPDLP4, SNHG33, PPP1R3G, ZNF780B, ZGPAT, GBP1P1, CMB9-22P13.1, NPAS3, KLHL24, ALPI, LIN7A, DUSP15, NUDT13, MUC2, SEPTIN7P9, TM2D1, EIF4A2, REXO1L12P,
AL358852.1, MKLN1, ZC3H12C, ZNF429, BKGD, HECW2, C9orf72, ABCB5, SCN7A, CLCA1, ZNF81, MRPL37P1, RP11-729L2.2, MLH3, CEACAM5, EFCAB7, PRMT9, RBMX, MRPS28, DOCK11P1, RP11-455G16.1, MTHFD2P1, SLF1, CEP44, IFIH1,
EIF5A2P1, RP11-468E2.6, DDX60, FAABTP, TMIGD1, TRIM40, THUMPD1, ARHGAP5, N4BP2L2, DHFR2, NHLRC3, CTC-454I21.3, IL32, NDUFAF5, PUS1, H4C16, COL21A1, MEF2A, SENP7, ZNF790, IMMP1LP1, TRAPPC6B, AC004980.7, MICU3, GPR85,
CNOT6L, SPATA6, KCNAB1, ZFP14, SLC7A9, PIGR, PURB, SI, MRPS14, ZBED8, PTBP2, RFESD, MTERF2, ABCF3, H2BC12L, KRABD5, NEMP2, UBR1, ZBTB41, RCBTB2, MLF1, PPM1N, ICA1L, FHIT, PLEKHF2,
UST, SP4, FEM1B, FNIP1, CDKN2C, CYB5D2, ZNF12, NEK1, SAMTOR, YOD1, RANBP1, AC091492.2, RPL21P5, UBAP2, TXNDC16, TRPM7, SMAD5, ZC3H8, RP11-51L5.7, KRR1P1, SESTD1, THAP2, LNP1, ZFX, ZNF791
